# NR4A1 (nuclear receptor subfamily 4 group A member 1)

Organism: Homo sapiens
Source: ChEA3 tissue library, cervix
Content: genes co-expressed with the factor in samples of this tissue

Co-expressed genes (300):
NR4A3, RPSAP51, ATF3, RP11-288K12.1, KRT17P1, CTD-2522E6.4, RP11-22B10.3, OR6L2P, MARK2P8, ATP8A2P2, USP36, RP1-154J13.3, RP13-39P12.2, DDX18P5, CA4, AKR7A2P1, PHB1P19, KNDC1, RP11-767L7.1, AP000563.2, FOSB, PRELID1P3, GSTM3P2, DUTP2, NFE2L3,
AC012066.1, RP1-154J13.2, RP11-342F17.1, CLDN5, RP11-848G14.5, RLIMP1, ZNF75BP, RP11-452G18.1, TBC1D10C, TAS2R13, GAPDHP39, CEP295NL, KRT17P2, RP11-253M7.3, STXBP5L, ZBTB12BP, RP11-98J23.1, MAGEC2, RP11-365D9.1, RPL7L1P2, LAMA5, NDUFA9P1, CTBP2P2, OMD, IQCJ-SCHIP1,
RP11-974F13.5, TRA2B, RP11-1H8.1, SMG1P4, SNRPGP9, GAPDHP61, MIDEAS, RP5-979D14.1, TFAP2B, RP11-820K3.4, RP11-39E3.4, TACR1, OR13H1, KNOP1P2, ALDH7A1P1, RP11-1264N5.1, GOLGA8K, SNX18P10, POLE, RPL12P31, GOLGA8N, RWDD4P1, NANOGP4, SLFNL1, MARK3P1,
GAPDHP51, SMG1P3, RP11-472I20.6, AC018463.4, AP004289.1, RP11-526D8.11, PKD1P1, RP11-173G21.1, SLC20A1, OR13Z3P, KCTD9P5, SPRN, GGN, NAV2, SNX18P25, OPHN1, RP11-193I22.2, CSRP1, NPIPB9, RIMKLB, RP1-224A6.8, NPAP1P3, WDR82P2, CARS1, SMG1P2,
SFRP5, DDX12P, AP000769.1, AC138969.4, RP11-680L20.1, RP11-958N24.1, KCNK12, TYRO3P, RNF113B, LRRC41, SLC25A6P3, AC010240.2, ARID1B, LDHAL6CP, TSPYL6, EED, RP11-39E3.5, IFIT1P1, SMG1, MTHFD1P1, POU5F1P4, ANGPTL7, PLEKHG2, BMP2, RP3-406C18.2,
NPIPA1, SRSF6, OR7A19P, RP11-723O4.6, TMEM45A, AC007679.4, FRMD5, RP1-47A17.1, TRAPPC9, RP11-205A8.3, PPP1R10, EPPK1, OR2B2, RYKP1, RP5-916O11.3, ETF1P2, INTS6, ESYT3, FGF13, GS1-165B14.2, CPLX2, RBBP4P1, MTHFD1L, YRDCP1, LRP2BP,
POTEI, MICAL3, NDUFB4P2, YBX3, RP11-632K20.7, SMAD2, MORC4, NCOA7, DDX18P1, PKD1P6, AP000347.2, HSPD1P11, WDR27, VPS26BP1, AC002075.3, YAF2, WDR62, HELLS, DGCR8, POTEC, KRT18P15, GPR179, TMEM182, TAS2R30, RP11-497H16.5,
ERVW-1, PCNT, RP11-347C12.1, ATP10B, SNRPCP4, TMEM44, SMG1P1, DLG5, PDE10A, FBLN7, ENOSF1, FP325331.1, CFL1P7, DPRXP5, INTU, RP11-451F14.1, AC010150.1, EIF4HP2, AC005042.2, ZCCHC8, KYNU, CHRNA7, COL27A1, MYO19, BBS5,
ACTL9, B3GAT1, FOS, GNL3L, CCDC57, RP11-567O18.1, RAD51D, DUSP1, ZNF442, RP11-453N18.1, RP11-17E4.1, ADAM32, RP11-401G5.1, RP11-9E13.4, RGL4, OR13K1P, CEP72, C2CD3, CHCHD4P5, SRMP2, DOC2A, TANC1, AC019070.1, NPIPB6, RANBP17,
DZIP1L, SMG1P7, POU5F2, DOCK6, ORC4, GOLGA8R, ANKRD18A, RP1-145M24.1, RP11-211A18.2, ESPL1, ARF1P2, POU5F1P5, HNRNPMP1, BRD9, TAS2R18P, DDX11, LINC02210, RP11-1023L17.2, DDI1, PPRC1, MTG1, POLQ, FBXW9, CES3, RP11-689E3.2,
ZNF471, AC097721.1, PDCL3P5, NANOGP10, SZT2, EXOSC6, RP11-420A21.1, ZXDC, CHRFAM7A, GOLGA8J, RP11-180P8.5, AC009014.3, RP11-124L9.2, ZBTB8OSP1, TAS2R15P, ERVFRD-1, TATDN2P2, AC109344.1, AACS, LDHAL6B, RPL7AP34, RP1-142F18.2, MPV17L, CRTC3, LAMC3,
CIAPIN1P, CFAP100, PAPOLB, EIF4A1P8, POLA1, BLOC1S6, RP13-638C3.6, NDUFB5P2, YY1P1, RP3-363L9.1, TTC19, DCAF13P2, SLC5A4, LIPF, CYB5R5, GADL1, PCF11, MEGF11, TPST2P1, HSPBAP1, RP11-115A14.1, RPL23AP40, PDHA1P1, CRIPTOP6, CH507-42P11.8
